Carnitine Palmitoyltransferase II Deficiency, Infantile
Homo sapiens, Rat Genome Database disease ontology annotations

Identifier: DOID:9007668
Synonyms: CARNITINE PALMITOYL TRANSFERASE II DEFICIENCY, SEVERE INFANTILE FORM; carnitine palmitoyltransferase II deficiency with hypoketotic hypoglycemia; hepatic CPT II deficiency; hepatocardiomuscular carnitine palmitoyltransferase II deficiency; infantile CPT2 deficiency
Parent terms: is a carnitine palmitoyltransferase II deficiency; is a liver disease; is a hypoglycemia
Evidence codes: EXP inferred from experiment; IAGP association of genotype and phenotype

Genes annotated directly (1):
- CPT2 (carnitine palmitoyltransferase 2): EXP from CTD; IAGP from ClinVar; IAGP from OMIM; 10 more
